Organism: Homo sapiens
Source: miEAA, miRTarBase mature

microRNAs (2):
- hsa-miR-335-5p
- hsa-miR-92a-3p

microRNA set: DOPEY2
